Disease: cone-rod dystrophy 11
Species: Xenopus laevis
Database: Alliance of Genome Resources disease annotations
Description: A cone-rod dystrophy that has material basis in heterozygous mutation in the RAX2 gene on chromosome 19p13.
Identifier: DOID:0111018
Synonyms: CORD11
Parent terms: is a cone-rod dystrophy; is a retinitis pigmentosa
Evidence codes: IEA electronic annotation

Associated genes (2):
- rax2.L (retina and anterior neural fold homeobox 2 L homeolog): implicated via orthology, IEA based on RAX2 (Hsa)
- rax2.S (retina and anterior neural fold homeobox 2 S homeolog): implicated via orthology, IEA based on RAX2 (Hsa)
